# metanephric S-shaped body morphogenesis

Organism: Gallus gallus
Source: Gene Ontology annotations
Aspect: biological process
Evidence codes: IEA electronic annotation

The process in which the metanephric S-shaped body is generated and organized. The metanephric S-shaped body is the successor of the metanephric comma-shaped body that contributes to the morphogenesis of a nephron in the metanephros.

Genes annotated directly (2):
- WT1 (Wilms tumor 1): involved in, IEA
- LHX1 (LIM homeobox 1): involved in, IEA

Identifier: GO:0072284
Parent terms: is a S-shaped body morphogenesis; part of metanephric nephron morphogenesis
